Organism: Homo sapiens
Source: miEAA, GO Annotations mature

microRNAs (4):
hsa-miR-10a-5p, hsa-miR-138-5p, hsa-miR-675-5p, hsa-miR-9-5p

microRNA set: negative regulation of cell adhesion (GO:0007162)
